Organism: Rattus norvegicus
Source: MSigDB C2, Enrichment Map gene sets
Note: members projected from human orthologs

Genes (33):
- Ccl12 (C-C motif chemokine ligand 12)
- Cish (cytokine inducible SH2-containing protein)
- Csf2 (colony stimulating factor 2)
- Csf2rb (colony stimulating factor 2 receptor subunit beta)
- Fos (Fos proto-oncogene, AP-1 transcription factor subunit)
- Gab2 (GRB2-associated binding protein 2)
- Grb2 (growth factor receptor bound protein 2)
- Hras (HRas proto-oncogene, GTPase)
- Ikbkb (inhibitor of nuclear factor kappa B kinase subunit beta)
- Irf8 (interferon regulatory factor 8)
- Jak2 (Janus kinase 2)
- Kras (KRAS proto-oncogene, GTPase)
- Lyn (LYN proto-oncogene, Src family tyrosine kinase)
- Map2k1 (mitogen activated protein kinase kinase 1)
- Map2k2 (mitogen activated protein kinase kinase 2)
- Mapk1 (mitogen activated protein kinase 1)
- Mapk3 (mitogen activated protein kinase 3)
- Nras (NRAS proto-oncogene, GTPase)
- Osm (oncostatin M)
- Pik3r1 (phosphoinositide-3-kinase regulatory subunit 1)
- Pim1 (Pim-1 proto-oncogene, serine/threonine kinase)
- Prkaca (protein kinase cAMP-activated catalytic subunit alpha)
- Prkacb (protein kinase cAMP-activated catalytic subunit beta)
- Ptpn11 (protein tyrosine phosphatase, non-receptor type 11)
- Raf1 (Raf-1 proto-oncogene, serine/threonine kinase)
- Shc1 (SHC adaptor protein 1)
- Sos1 (SOS Ras/Rac guanine nucleotide exchange factor 1)
- Stat1 (signal transducer and activator of transcription 1)
- Stat3 (signal transducer and activator of transcription 3)
- Stat5a (signal transducer and activator of transcription 5A)
- Stat5b (signal transducer and activator of transcription 5B)
- Syk (spleen associated tyrosine kinase)
- Ywhaz (tyrosine 3-monooxygenase/tryptophan 5-monooxygenase activation protein, zeta)

Pathway: PID_GMCSF_PATHWAY
